Organism: Homo sapiens
Source: miEAA, GO Annotations indirect mature

microRNAs (123):
- hsa-miR-1-3p
- hsa-miR-100-5p
- hsa-miR-1206
- hsa-miR-1228-3p
- hsa-miR-1229-3p
- hsa-miR-124-3p
- hsa-miR-1257
- hsa-miR-125b-5p
- hsa-miR-1260b
- hsa-miR-1276
- hsa-miR-1277-5p
- hsa-miR-1278
- hsa-miR-128-3p
- hsa-miR-1285-3p
- hsa-miR-1297
- hsa-miR-130b-5p
- hsa-miR-142-5p
- hsa-miR-150-3p
- hsa-miR-151a-3p
- hsa-miR-16-5p
- hsa-miR-181a-5p
- hsa-miR-181b-5p
- hsa-miR-182-5p
- hsa-miR-183-5p
- hsa-miR-186-5p
- hsa-miR-187-3p
- hsa-miR-192-5p
- hsa-miR-193b-3p
- hsa-miR-21-5p
- hsa-miR-214-5p
- hsa-miR-215-5p
- hsa-miR-216a-3p
- hsa-miR-221-3p
- hsa-miR-223-3p
- hsa-miR-24-3p
- hsa-miR-25-3p
- hsa-miR-26a-5p
- hsa-miR-26b-5p
- hsa-miR-27a-3p
- hsa-miR-27b-3p
- hsa-miR-28-5p
- hsa-miR-30e-5p
- hsa-miR-31-5p
- hsa-miR-3187-5p
- hsa-miR-32-5p
- hsa-miR-3200-3p
- hsa-miR-3200-5p
- hsa-miR-328-3p
- hsa-miR-335-5p
- hsa-miR-339-5p
- hsa-miR-34a-5p
- hsa-miR-363-3p
- hsa-miR-367-3p
- hsa-miR-3671
- hsa-miR-3681-3p
- hsa-miR-376a-3p
- hsa-miR-376b-3p
- hsa-miR-378a-3p
- hsa-miR-378c
- hsa-miR-3934-5p
- hsa-miR-3977
- hsa-miR-3978
- hsa-miR-422a
- hsa-miR-4260
- hsa-miR-4261
- hsa-miR-4275
- hsa-miR-4318
- hsa-miR-4325
- hsa-miR-4328
- hsa-miR-4422
- hsa-miR-4446-5p
- hsa-miR-4465
- hsa-miR-450a-2-3p
- hsa-miR-4693-5p
- hsa-miR-4738-3p
- hsa-miR-4755-5p
- hsa-miR-4766-5p
- hsa-miR-4795-3p
- hsa-miR-484
- hsa-miR-486-5p
- hsa-miR-5002-5p
- hsa-miR-5003-3p
- hsa-miR-5004-3p
- hsa-miR-5006-3p
- hsa-miR-5011-5p
- hsa-miR-503-5p
- hsa-miR-505-5p
- hsa-miR-508-5p
- hsa-miR-513a-5p
- hsa-miR-5189-5p
- hsa-miR-548c-3p
- hsa-miR-552-3p
- hsa-miR-5572
- hsa-miR-5590-3p
- hsa-miR-612
- hsa-miR-615-3p
- hsa-miR-627-3p
- hsa-miR-6504-3p
- hsa-miR-6507-3p
- hsa-miR-6512-3p
- hsa-miR-6514-3p
- hsa-miR-661
- hsa-miR-6720-5p
- hsa-miR-6750-3p
- hsa-miR-6807-5p
- hsa-miR-6811-3p
- hsa-miR-6835-3p
- hsa-miR-6847-3p
- hsa-miR-6849-3p
- hsa-miR-6853-3p
- hsa-miR-6860
- hsa-miR-6872-3p
- hsa-miR-6883-3p
- hsa-miR-7151-3p
- hsa-miR-766-3p
- hsa-miR-7703
- hsa-miR-892a
- hsa-miR-92a-3p
- hsa-miR-92b-3p
- hsa-miR-93-3p
- hsa-miR-93-5p
- hsa-miR-939-3p
- hsa-miR-941

microRNA set: negative regulation of ubiquitin protein ligase activity (GO:1904667)
